Adcy3
Mus musculus, miEAA, NPInter mature

microRNAs (9):
- mmu-miR-25-3p
- mmu-miR-32-5p
- mmu-miR-363-3p
- mmu-miR-367-3p
- mmu-miR-6370
- mmu-miR-7220-3p
- mmu-miR-873a-5p
- mmu-miR-92a-3p
- mmu-miR-92b-3p
